# tRNA 5'-leader removal

Organism: Drosophila melanogaster
Source: Gene Ontology annotations
Aspect: biological process
Evidence codes: IBA biological aspect of ancestor; IEA electronic annotation; ISS sequence or structural similarity; NAS non-traceable author statement

Generation of the mature 5'-end of the tRNA, usually via an endonucleolytic cleavage by RNase P.

Genes annotated directly (10):
- mldr (mulder): involved in, IBA
- Pop1 (POP1 ribonuclease P/MRP subunit): involved in, NAS PMID:31287870; IEA; ISS; IBA
- Pop4 (POP4 ribonuclease P/MRP subunit): involved in, NAS PMID:31287870; IEA; ISS
- Pop5 (POP5 ribonuclease P/MRP subunit): involved in, NAS PMID:31287870; IEA; ISS
- Rpp14a (Ribonuclease P/MRP subunit p14 a): involved in, NAS PMID:31287870; IEA; ISS; IBA
- Rpp14b (Ribonuclease P/MRP subunit p14 b): involved in, NAS PMID:31287870; IEA; ISS; IBA
- Rpp20 (Ribonuclease P protein subunit p20): involved in, NAS PMID:31287870; IEA; ISS
- Rpp21 (Ribonuclease P/MRP subunit p21): involved in, NAS PMID:31287870; ISS
- Rpp25 (Ribonuclease P/MRP subunit p25): involved in, NAS PMID:31287870; ISS; IBA
- Rpp30 (RNaseP protein p30): involved in, NAS PMID:31287870; ISS

Complexes and other annotated entities (1):
- Nucleolar ribonuclease P complex: involved in, NAS PMID:31287870

Identifier: GO:0001682
Synonyms: tRNA 5' leader removal
Parent terms: is a tRNA 5'-end processing
